Organism: Mus musculus
Source: Gene Ontology annotations
Aspect: biological process
Evidence codes: IBA biological aspect of ancestor; IEA electronic annotation; IMP mutant phenotype; ISO sequence orthology

Genes annotated directly (5):
- Herpud1 (homocysteine-inducible, endoplasmic reticulum stress-inducible, ubiquitin-like domain member 1): involved in, IMP (has target end location endoplasmic reticulum quality control compartment; has input UniProtKB:Q86TM6; happens during endoplasmic reticulum unfolded protein response) PMID:24478453
- Srp54a (signal recognition particle 54A): involved in, ISO
- Vps54 (VPS54 GARP complex subunit): involved in, IMP PMID:28658628; IMP PMID:32345721
- Zfand2b (zinc finger, AN1 type domain 2B): involved in, IMP PMID:26692333; IBA; IEA; ISO
- Sec61g (SEC61 translocon subunit gamma): involved in, IEA

Genes annotated directly: involved in, IBA (8):
Arxes1, Arxes2, Spcs1, Spcs2, Spcs3, Srpra, Srprb, Zfand2a

Genes annotated directly: involved in, IEA; ISO (4):
- Edem1 (ER degradation enhancer, mannosidase alpha-like 1)
- Man1a (mannosidase 1, alpha)
- Srp14 (signal recognition particle 14)
- Srp54c (signal recognition particle 54C)

Further genes annotated to more specific terms (41):
Bag6 Folr1 Folr2 Get1 Get3 Get4 Glp1r Gm22567 Gm22649 Gm22701 Gm22876 Gm23153 Gm24105 Gm24514 Gm24576 Gm24809 Gm24812 Gm25072 Gm25574 Gm25687 Gm25735 Gm26461 Hspa5 Macf1 Rn7s6
Sec61a1 Sec61a2 Sec61b Sec62 Sec63 Sgta Sgtb Srp19 Srp68 Srp72 Srp9 Ssr3 Tram1 Tram1l1 Tram2 Ubl4a

GO term: protein targeting to ER
The process of directing proteins towards the endoplasmic reticulum (ER) using signals contained within the protein. One common mechanism uses a 16- to 30-residue signal sequence, typically located at the N-terminus of the protein and containing positively charged amino acids followed by a continuous stretch of hydrophobic residues, which directs the ribosome to the ER membrane and initiates transport of the growing polypeptide across the ER membrane.
Identifier: GO:0045047
Synonyms: protein targeting to endoplasmic reticulum; protein-endoplasmic reticulum targeting; protein-ER targeting
Parent terms: is a protein targeting; is a establishment of protein localization to endoplasmic reticulum
Child terms with annotated genes: SRP-dependent cotranslational protein targeting to membrane (35); post-translational protein targeting to endoplasmic reticulum membrane (18)
